Transcription factor: Ebf1 (early B cell factor 1) (part 2 of 4)
Species: Mus musculus
Database: UniBind robust binding sites
Method: ChIP-seq peaks with a well-placed motif match, within 1000 bases of a transcription start site; from most of the collection's experiments

Genes with a site, most supported first, continued:
Prpf38a, ENSMUSG00000088067, Trim62, Pla2g2c, Ubxn10, Gm26226, Crocc, ENSMUSG00000103366, Gm13091, Hes5, Pclo, Gm43566, Rbpj, Bmp2k, Gm9484, Lrrc8d, Tchp, Gm13823, Med13l, Ptpn11, Gm15546, Cdk2ap1, Rhbdd2, Gnb2, Snx8,
Ptcd1, Cpsf4, Pan3, Gm43600, Tspan12, Creb3l2, Ift56, Igf2bp3, Igkv1-133, Igkv9-124, Igkv4-57, Igkv6-13, Reep1, Iqsec1, Cntn4, Gm15631, Hnrnpf, Itpr2, Zscan18, Selenow, Strn4, Fkrp, Hif3a, Dmac2, Fbl,
ENSMUSG00000109015, Gm44632, Zfp175, Rcn3, Gm45669, Fes, Zfp592, Fah, Gdpd5, P2ry6, Rexo5, Eri2, 1700025J12Rik, 4933432K03Rik, Ubfd1, Ears2, Cd2bp2, Cimap1a, Ifitm2, Gm45717, Ppp2cb, Wwc2, ENSMUSG00000045746, Map1s, Myo9b,
Haus8, Trir, Brd7, Snx20, Psme3ip1, Rspry1, Atp6v0d1, ENSMUSG00000104168, Gcsh, Zdhhc7, A130014A01Rik, Tsnax, Sipa1l2, Birc2, Acp5, Zfp809, Gm47204, Phldb1, Mpzl2, Scn4b, Sik3, Zc3h12c, Arih1, Fem1b, Snapc5,
Acvr2b, Elf4, Lhfpl1, Gm28095, Paqr8, 6720483E21Rik, Tmem131, Hecw2, ENSMUSG00000094050, A630095N17Rik, Gm28386, Pde6d, Cops7b, Dis3l2, Hjurp, Ptprv, Csrp1, Cdc73, Rgs2, Ivns1abp, ENSMUSG00000100954, 1700025G04Rik, Teddm2, Glul, Mir8114,
Suco, Pogk, Arhgap30, Igsf9, Acbd3, Ccdc170, Reps1, Sgk1, Akap7, Gm16364, Afg1l, Srgn, Reep3, Nrbf2, Derl3, Zbtb7a, Zfr2, Dohh, S1pr4, Scyl2, 1500026H17Rik, Cdk17, Tmcc3, Mettl1, Eef1akmt3,
Smtn, Slc35e4, C1d, Actr2, Aftph, ENSMUSG00000092626, Ahsa2, 1700030C12Rik, Gm47279, Gm12185, Tgtp1, Rnf130, Jade2, Epn2, ENSMUSG00000087058, Kdm6bos, Tmem95, Acap1, Bacc1, Sgsm2, Nlk, Fbxo47, Gm11630, Kat2a, Ubtf,
Plekhm1, Mapt, ENSMUSG00000075480, Ddx42, Ccdc47, Nol11, Gm11691, Grin2c, Nup85, Tsen54, Myo15b, 6030468B19Rik, Hgs, Arl16, Gcgr, ENSMUSG00000084983, Ccdc57, Cybc1, Wdr45b, Efr3b, Cmpk2, Lsmem1, Gm17056, Mis18bp1, Nin,
Tmx1, 2700049A03Rik, Tmed8, Samd15, Kcnk10, Gm266, Tedc1, ENSMUSG00000096150, ENSMUSG00000114091, Gm54771, Jarid2, ENSMUSG00000097375, Gm37238, Slc12a7, Gm47479, ENSMUSG00000114937, Ndst2, Eaf1, Mettl6, Arhgap22, Cpap, ENSMUSG00000115627, Fndc3a, Gm41206, Mbnl2,
ENSMUSG00000115132, Zfr, Gm49282, Gm25093, Rnf139, Gm49356, Sla, ENSMUSG00000116365, Top1mt, Sharpin, Maf1, Scrt1, Adck5, Cbx6, Npcd, Dnase1, ENSMUSG00000084790, Cdip1, Ppl, Ciita, Gm6305, Iglv3, Polr2h, Osbpl11, Heg1,
Umps, Gm15829, Stxbp5l, Nxpe3, Cbr1, Cbr3, Vps26c, Lca5l, C2cd2, A630089N07Rik, Mpc1, Gm5092, Zfp229, Atp6v0c, Ift140, Cramp1, Unkl, Def6, ENSMUSG00000117007, Cdkn1a, ENSMUSG00000117050, Mir6974, Lta, H2-Q7, ENSMUSG00000070209,
Hsp90ab1, AI661453, Cimip3, Frs3, Gm21981, Nfya, Oard1, Ankrd12, Zfp36l2, Arhgap12, Lars1, Tmed7, Eif1a, Ctdp1, Gm50428, Drap1, AI837181, Tmem223, Fads1, Ccdc86, Ms4a1, Zng1, ENSMUSG00000089397, 1700122C19Rik, Tll2,
Avpi1, Stn1, Add3, Dusp5, Gm50394, Eif3a, Upf2, Cacna1b, Phpt1, Adamtsl2, Fcnb, 6530402F18Rik, Phf19, Arl6ip6, Wdsub1, Galnt3, Gm28638, Sp3, Abtb2, Eif2ak4, Golm2, Gm14019, Fbn1, ENSMUSG00000053615, Shc4,
Lamr1-ps1, Id1, Raly, Phf20, Rbpjl, Cdh22, Stau1, ENSMUSG00000087648, Ppp1r3d, Fam217b, Tpd52, Tnik, Phc3, Pdcd10, Dclk2, Etv3l, Lmna, Il6ra, Gm42809, Slc39a1, Pogz, Pde4dip, St7l, Capza1, Gm43233,
Vav3, Lamtor3, Gm43689, Rap1gds1, Pdlim5, Ak5, Tmem68, Tgs1, Ccnc, Tmod1, Alg2, Sec61b, Ptpn3, Susd1, Kdm4c, ENSMUSG00000085482, Mysm1, ENSMUSG00000086251, 4930407G08Rik, Bmp8a, Lsm10, Yars1, S100pbp, Ahdc1, Mtor,
ENSMUSG00000095205, Kcnh2, Gpn1, ENSMUSG00000107142, AI839979, Afap1, Uba6, Rufy3, Shroom3, Kctd10, Dynll1, ENSMUSG00000086368, Wsb2, Gm43785, Rbm19, Oas2, Naa25, Hcar1, Pitpnm2, Scarb1, Castor2, Gm15627, Pom121, Orai2, Spacdr,
Ap4m1, Mcm7, Pdgfa, Gpr146, Sdk1, Lmtk2, Pomp, Pon2, Calu, Trim24, Ndufb2, Gm16272, Spmip4, Hnrnpa2b1, Cbx3, Igkv14-134-1, Igkv6-23, Rpl34-ps1, Vamp5, Vamp8, Wbp1, Tet3, Cfap92, Rpn1, Gm44278,
Eogt, Gm44065, Zfp637, ENSMUSG00000042087, Clec4a3, ENSMUSG00000055818, BC035044, Pyroxd1, Ergic2, Tmc4, Ppp6r1, Gm44878, Gm45167, Bcam, Gm26600, Irgq, Gm53033, Ltbp4, Paf1, Med29, Ffar2, Rhpn2, Slc7a9, Josd2, Lmtk3,
Grwd1, ENSMUSG00000110020, Fam169b, ENSMUSG00000086628, Gm21057, Sema4b, 4933430H16Rik, Or2at4, Xrra1, Spcs2, Mrpl48, Relt, Psma1, ENSMUSG00000109404, Prkcb, Ypel3, ENSMUSG00000055323, Sez6l2, Zfp764l1, Setd1a, Eef1akmt2, Edrf1, Hras, Cd151, Gm10575,
Tollip, Bc1, Evi5l, ENSMUSG00000110148, Gm45745, Erlin2, Ppp1r3b, Tusc3, Acsl1, Glra3, Naf1, Armc6, Sugp2, Lsm6, Mmaa, ENSMUSG00000097174, Elmod2, Asf1b, Gm10644, Junb, Adcy7, Cenpt, Plcg2, Gm37497, Ntpcr,
Endod1, Izumo1r, Cep295, Gm24067, ENSMUSG00000097439, Kri1, Ilf3, Carm1, ENSMUSG00000060380, Gm24166, Smad3, Gm23344, ENSMUSG00000094411, Ciao2a, Herc1, ENSMUSG00000104432, Atosa, Lrrc1, ENSMUSG00000099094, Cdc50a, 4930429F24Rik, Cep70, Gm38327, Acaa1a, Nktr,
Gm47121, Ddx3x, Xiap, Zdhhc9, Mospd1, Irak1, Mir5132, Msn, Huwe1, Ube2w, Gpr45, Slc39a10, Satb2, Map2, Speg, Epha4, Ugt1a7c, Gin1, Ppip5k2, Ptpn4, Insig2, Gm37174, Ccnt2, 2900009J06Rik, Kif21b,
Gm15850, Gm9530, Gm10522, Psen2, Gm31728, Ptpn14, Gm37074, Epb41l2, Hint3, Foxo3, Qrsl1, Rtn4ip1, Smpdl3a, Psap, Ccar1, Mif, Tmem259, Efna2, Dazap1, Gadd45b, Slc39a3, 1500009L16Rik, Btg1, Cnot2, Rab3ip,
ENSMUSG00000112627, Nup107, ENSMUSG00000112539, Kics2, Srgap1, R3hdm2, Pan2, Pym1, Snora9, Snhg15, Ccm2, B3gnt2, Stk10, Gm12148, Ebf1, Gm37695, Fstl4, Hspa4, Sap30l, Mapk7, ENSMUSG00000085748, Mir6406, Dnah2, Nlgn2, Rnasek,
Zzef1, Cyb5d2, Ncbp3, Wdr81, Abhd15, Tlcd1, Ccl9, Scpep1, Cacna1g, 4833417C18Rik, Atp5mc1, Rdm1, ENSMUSG00000065767, Nsf, Efcab3, Prkar1a, ENSMUSG00000085844, Tmem94, Llgl2, Prpsap1, Gm34418, Mafg, Pycr1, Fkbp1b, Ahr,
Gm48236, Crppa, ENSMUSG00000091007, Gm48182, Gm15902, G2e3, Coch, Arhgap5, Nemf, Jkamp, L3hypdh, Zbtb1, Zbtb25, Ccdc177, Numb, Jdp2, Gm47863, Eml5, Gm53034, Cpsf2, Ndufb1, Evl, ENSMUSG00000113361, Ighv2-7, Ighv1-33,
Ighv1-43, Ighv8-3, Gm30948, D130043K22Rik, Rnf182, Gmpr, Gm48623, ENSMUSG00000113887, Habp4, ENSMUSG00000077337, Ssbp2, Msh3, Fcho2, Kat6b, Gm49024, Gm49256, Rb1, Dnajc3, Cpq, Pabpc1, Azin1, Gm49077, 2310043O21Rik, Tmprss6, Cyth4,
Nup50, Mapk11, Sco2, Gm4544, ENSMUSG00000115936, Etv5, Hes1, Nrros, Dynlt2b, Rubcn, Lrch3, Cip2a, Dzip3, Alcam, Nfkbiz, Tbc1d23, Urb1, Synj1, Ifnar2, Gm23692, Serac1, Gtf2h5, Dynlt1f, Wdr27, 1600012H06Rik,
Lmf1, Fam234a, Ilrun, Gm49874, Rab44, Gm50016, Rab11b, ENSMUSG00000090952, 2310061I04Rik, Gm16279, Trim39, Trerf1, Tfeb, Chaf1a, Safb2, Safb, Ppp4r1, Twsg1, Togaram2, ENSMUSG00000117415, Dync2li1, Gm49969, Epcam, Pura, Pcdh1,
Trim36, ENSMUSG00000103616, Hsd17b4, Hmgxb3, Csnk1a1, Adrb2, Gm9949, Ccbe1, Gm15958, Cidea, ENSMUSG00000118225, Pitpnm1, Coro1b, Ppp1ca, Gm50251, Rab3il1, Prpf19, 1110059E24Rik, Abhd17b, D930032P07Rik, Cdc37l1, Rln1, Chuk, Trim8, Borcs7,
Rab11fip2, ENSMUSG00000091378, Suv39h2, Sephs1, Atp5f1c, Kin, Gm37975, Tmem210, Agpat2, Odf2, ENSMUSG00000090157, Uck1, Slc2a8, Psmd5, Cntrl, Dab2ip, Rbm43, Slc25a12, Agps, Arhgap1, Zfp408, Mir7001, Cstf3, Platr8, Scg5,
Vps39, Gzf1, Fkbp1a, ENSMUSG00000087433, H13, Xkr7, Pofut1, Plagl2, Spag4, Ralgapb, Pkig, Gm14397, Adnp, ENSMUSG00000086348, ENSMUSG00000087550, Snx16, Skil, Pfn2, Miso1, Serpini1, Tmem131l, Gm38313, Smg5, Khdc4, Gm43714,
Rnf115, Polr3c, Rhoc, Abcd3, Gm43006, Tifa, ENSMUSG00000105558, Ube2d3, 4930539J05Rik, Nfkb1, Asb17os, Coq3, Gm11903, Ndufb6, Ubap2, Rusc2, Exosc3, Epb41l4b, Ifna13, Cyp2j9, Spata6, Lurap1, Foxo6, Sync, Tinagl1,
Ptpru, Epb41, Stx12, Gm13033, Rps6ka1, Pafah2, Tmem50a, Clic4, Hp1bp3, Pax7, Gm13074, Prdm2, 5031425E22Rik, 2900005J15Rik, Gm9924, Uvssa, Sh3tc1, Gm42858, Lias, Rpl9, Smim14, Gm43552, ENSMUSG00000107195, Slc30a9, Slain2,
ENSMUSG00000052154, Hopx, ENSMUSG00000087541, Dck, Sowahb, Coq2, ENSMUSG00000072762, Prkab1, AI480526, 4932422M17Rik, Cux1, ENSMUSG00000090873, Epo, Foxk1, Radil, Zfp655, Usp12, ENSMUSG00000104845, Glcci1, Impdh1, Slc35b4, Arhgef5, Gm44731, Osbpl3, Jazf1,
Herc3, Hpgds, Igkv4-79, Igkv4-53, Igkv6-25, Dguok, Zfp638, A430078I02Rik, Gm44417, Nup210, Xpc, Lsm3, ENSMUSG00000107558, Bid, Necap1, Tapbpl, Gm24175, Gm44259, Gprc5a, C2cd5, Gm15720, 4732416N19Rik, Leng8, D030047H15Rik, Vasp,
Klc3, Nkpd1, Tgfb1, Gm26920, Zfp566, Cox7a1, Nfkbid, Zfp719, Emc10, Garin5a, Ppfia3, Mtag2, Gm45619, Tmem143, Syngr4, Gm45487, Gtf2h1, Hps5, Gm45054, Kif7, Ramac, Eed, E230029C05Rik, Aamdc, Pgm2l1,
Gm34821, ENSMUSG00000110195, Trpc2, Rras2, Tnrc6a, Asphd1, AI467606, Zfp771, Srcap, 1700008J07Rik, Tacc2, Lrrc56, Pnpla2, Insr, Ap3m2, ENSMUSG00000054822, Rab11fip1, ENSMUSG00000110178, Psd3, Nr2f6, Tmem221, Colgalt1, Fcho1, Mir1199, Misp3,
Lyl1, Gng14, Pllp, Cfap20, Bean1, Dync1li2, ENSMUSG00000110630, Slc7a6, Atp2c2, Map1lc3b, ENSMUSG00000097812, Gm26497, Birc3, Olfm2, Abcg4, Hyou1, ENSMUSG00000111088, Fxyd2, ENSMUSG00000074373, Fdxacb1, Cfap68, 4930550C14Rik, Gm37023, Myo6, ENSMUSG00000111820,
Gk5, Slc25a36, Uba5, Acad11, ENSMUSG00000102300, 4921523L03Rik, Klhdc8b, Ptpn23, Nradd, Limd1, Gm14515, C1galt1c1, Fhl1, Pola1, Phka1, Brwd3, 2810403D21Rik, Pcmtd1, Cnnm4, Mgat4a, Slc67a2, Sf3b1, Plcl1, Tns1, Prkag3,
Zfand2b, Gm28942, Agap1, Hes6, Pam, Dyrk3, Tmcc2, Dstyk, Gm38140, ENSMUSG00000099656, Cep350, ENSMUSG00000102833, Tor1aip2, Rabgap1l, Gm29500, Tmco1, Mpz, Sdhc, Itpkb, ENSMUSG00000055676, Mia3, ENSMUSG00000104464, Lpgat1, Fbxo5, Gm24726,
Bclaf1, ENSMUSG00000069713, Zup1, Slc60a2a, Cd164, Tbc1d32, Lims1, Mir7662, Egr2, Cabcoco1, Plpp2, Mbd3, Timm13, Ric8b, Prdm4, Ndufa12, Osbpl8, Bbs10, Gm32141, ENSMUSG00000112871, Rassf3, Zbtb39, Rab5b, Sec14l3, Zmat5,
Uqcr10, Ewsr1, Rhbdd3, Dbnl, Aebp1, Gm24000, Rtn4, Rhbdf1, Efcab9, Kcnmb1, Ttc1, Canx, Prop1, Gm11186, Uqcrq, Fnip1, Gm2a, Larp1, Gm12247, Guk1, Specc1, Mmgt2, Pirt, Arhgef15, Borcs6,
Wrap53, Dlg4, Mir132, Mir212, 1700016P03Rik, Mir22hg, ENSMUSG00000087059, Rflnb, Vps53, Glod4, Mrm3, Nek8, Mir7653, Nos2, Hnf1b, Aatf, Myo19, Pigw, Bcas3os1, Mtmr4, Tom1l1, Phb1, Pnpo, Klhl10, Nt5c3b,
ENSMUSG00000099193, Mir6928, Nbr1, Dusp3, Cfap97d1, Hdac5, Mir8101, Slc4a1, Arsg, Slc16a6, Snhg20, ENSMUSG00000088529, Mir6516, Tmc8, ENSMUSG00000053613, Cenpx, Lrrc45, Hmga1b, Adcy3, Wdr35, Gm36495, Gm47799, Twist1, Gm25438, Lrrn3,
Syne2, Mthfd1, Gm47525, Erh, Slc39a9, Pcnx1, Gstz1, Pomt2, Galc, Gm47439, Ttc8, ENSMUSG00000095174, Glrx5, ENSMUSG00000113722, Yy1, Gm34220, Wdr20, Pld4, ENSMUSG00000096410, ENSMUSG00000106325, ENSMUSG00000096107, Lgals8, Gm30239, Ggps1, Arid4b,
Mplkip, Sugct, Cdk13, BC005537, E2f3, Hus1b, Tfap2a, ENSMUSG00000100071, Rbm24, Fam8a1, Cks2, Tspan17, Unc5a, Isca1, ENSMUSG00000089875, Ice1, ENSMUSG00000050334, Gzma, Emb, Gm17509, Vdac2, Arhgef3, Dydc1, Fbxo34, ENSMUSG00000021846,
Rem2, Gm23596, Dcaf11, ENSMUSG00000053588, ENSMUSG00000097997, ENSMUSG00000098626, Ctsb, Tdrd3, Rbm26, Rpl37, Nadk2, Gm34529, Derl1, Asap1, Slc33a2, Txn2, Dnal4, Mrtfa, Tef, Gm49488, Gm49489, Parvg, Adcy6, Smim41, Gm49482,
Gm15835, Mzt2, Senp5, Gramd1c, Atg3, Slc35a5, Gm2349, Son, Gart, Rcan1, Hlcs, ENSMUSG00000023795, Gm21926, Tfb1m, 1700102H20Rik, Igf2r, ENSMUSG00000085705, Hcfc1r1, Thoc6, Pkmyt1, Ccnf, Ube2i, Gm50026, Mcrip2, Rab40c,
Ergic1, Atp6v0e, BC004004, Zfand3, Pdxk-ps, Akap8, Zbtb22, Rps18, Vps52, Slc39a7, Rxrb, Gm20427, H2-Ab1, ENSMUSG00000096022, Bag6, Vegfa, Kat2b, Lpin2, Memo1, Tmem178, Gm50065, Ss18, Gypc, Fam13b, Ctnna1,
Dele1, 1700086O06Rik, Nr3c1, Kctd16, Cep120, Ctxn3, Synpo, Psmg2, Cep76, Smad7, Gm20544, Ier3ip1, ENSMUSG00000117732, Adnp2, Nfatc1, Kmt5b, ENSMUSG00000082848, Rbm4b, B4gat1, Gm50388, Cd248, Tmem151a, Dpf2, Gm42067, Mir5046,
Gm53015, Hnrnpul2, Ttc9c, D030056L22Rik, 2410080I02Rik, Jak2, Pdcd1lg2, Brd10, Uhrf2, Fra10ac1, Cyp2c37, Cnnm1, Gm47936, Gm50323, Ldb1, Slc68a1, Sufu, Smndc1, ENSMUSG00000117768, ENSMUSG00000097636, Gm50270, Il2ra, Psd4, Bmyc, Ppp1r26,
Ier5l, Gm32316, Pbx3, Strbp, Wdr38, ENSMUSG00000085755, Orc4, Mbd5, Dpp4, Cybrd1, Hoxd9, Ube2e3, Itprid2, Gm52947, Clp1, ENSMUSG00000080752, Kbtbd4, Ndufs3, Pacsin3, Lrp4, Gm13967, Bahd1, Ndufaf1, Ehd4, Serf2,
Spg11, Blvra, Slc20a1, Gm56350, Cdc25b, Kat14, Pet117, Sec23b, Cfap61, Scrt2, Srxn1, Sox12, ENSMUSG00000093306, Pdrg1, Nol4l, Map1lc3a, Ndrg3, Rpn2, Mroh8, Kcns1, Dnttip1, Wfdc3, Atp9a, Gcnt7, Fam209,
Phactr3, Gm6236, Anxa5, 1810062G17Rik, Mir7009, Plk4, Pgrmc2, Fnip2, ENSMUSG00000103261, Rusc1, Krtcap2, Trim46, Prune1, ENSMUSG00000087610, Cd2, Trim33, Cfi, Aimp1, Tbck, Gm43088, Gm33758, ENSMUSG00000105797, Zranb2, ENSMUSG00000105834, Rab2a,
Cfap418, ENSMUSG00000106355, Nkain3, Pnrc1, Slc35a1, Tzmp1, Topors, Dnajb5, Tln1, Creb3, Gne, ENSMUSG00000086211, Zcchc7, Ncbp1, Tstd2, Bspry, Trim32, Atg4c, ENSMUSG00000028698, ENSMUSG00000087228, Mycl, Gm12926, Rragc, Gm12905, Dnali1,
Mnmip1, Dlgap3, ENSMUSG00000070717, Gmeb1, Fam76a, Wdtc1, Nr0b2, Gpatch3, Paqr7, Ddost, Camk2n1, Ubr4, Atp13a2, Fblim1, Camta1, Tas1r1, Plekhg5, Mxra8os, Agrn, Cdk6, Steap4, ENSMUSG00000105068, Gm42834, 1700096K18Rik, ENSMUSG00000101678,
Gtf3c2, Mxd4, Tbc1d14, ENSMUSG00000097640, ENSMUSG00000106205, Rfc1, ENSMUSG00000107362, Gm42726, Nsun7, Gm42599, Aasdh, Cdkl2, 2010109A12Rik, Ccni, Sec31a, Cds1, Gbp8, Gbp4, Zfp326, Dipk1a, Gm42797, Git2, ENSMUSG00000107054, Gm42853, BC051077,
ENSMUSG00000086847, Fam216a, Gpn3, P2rx4, Anapc5, Tmem120b, Abcb9, Ddx55, Aacs, Gtf2ird1, Gm42882, ENSMUSG00000072573, Gm43604, Sp110-ps2, Ppp1r35, Zfp113, Mafk, Tmem184a, Gm42423, Kif19b, Rnf216, Arpc1b, Zkscan14, Ubl3, ENSMUSG00000106899,
Katnal1, N4bp2l1, N4bp2l2, Pdk4, Cttnbp2, Luc7l2, Clec2l, ENSMUSG00000103042, ENSMUSG00000093085, Vopp1, Igkv9-120, Igkv4-74, Igkv4-73, Igkv4-72, Igkv4-69, Igkv4-68, Igkv4-59, Igkv4-56, Igkv4-51, Igkv6-20, Gm8872, Eif2ak3, Capg, Pole4, Gm6342,
Dysf, Gm44414, H1f10, Gm5577, ENSMUSG00000106591, Zxdc, Klf15, 1700049E22Rik, Setmar, Cidec, Creld1, Mbd4, Cacna1c, Foxj2, Gm26826, Eno2, Ptms, Rad51ap1, Ferry3, ENSMUSG00000088177, Gm22881, Aebp2, Etnk1, ENSMUSG00000087204, Stk38l,
Ppfibp1, Gm15763, ENSMUSG00000085355, Tsen34, Mboat7, Tnnt1, Ccdc106, C5ar2, Bbc3, Sae1, Gm44698, Ercc1, Bloc1s3, Gm44659, Pou2f2, Pafah1b3, B9d2, ENSMUSG00000108415, Sptbn4, Zfp974, Igflr1, Upk1a, Nucb1, Abcc8, Kcnc1,
Rgma, Polg, ENSMUSG00000108599, Cib1, Gdpgp1, Picalm, Gab2, Usp35, Kctd21, Dennd5a, Bmal1, Polr3e, Gga2, Sbk1, Nfatc2ip, Tlcd3b, Gm44729, Cpxm2, Gm15677, Uros, Bccip, ENSMUSG00000110115, Rassf7, Drd4, Brsk2,
Ifitm10, Tspan32, Ccl25, Elavl1, Mcf2l, Cln8, Gsr, Frg1, Lrp2bp, Ankrd37, Spcs3, Borcs8, Rfxank, ENSMUSG00000079033, Ell, Il12rb1, ENSMUSG00000110473, ENSMUSG00000087750, Prkaca, Rfx1, C330011M18Rik, Gm37352, Dnaja2, Cx3cl1, Mlycd,
Mbtps1, Gm45747, ENSMUSG00000104484, Foxf1, Gm27030, Trappc2l, Galns, Gucy1a2, Dcun1d5, Dync2h1, Smarca4, Ccdc159, Tmem205, Gm47775, Ddx25, Scn3b, Oaf, Bcl9l, Smim35, ENSMUSG00000110864, Pih1d2, Nkapd1, Rab39a, Scaper, Gm7435,
Cox5a, Ubl7, Gm34424, Fam81a, Tcf12, Mapk6, 4933433G15Rik, Hmgcll1, Gm26903, Copb2, ENSMUSG00000051074, Pccb, 6430571L13Rik, Ccdc71, Wdr6, Celsr3, Dhx30, Dync1li1, Oxsr1, Xylb, Ano10, Sacm1l, Slc9a7, Bcap31, Abcd1,
Arhgef9, Gm16041, Vcpip1, Gm39590, Ogfrl1, Smap1, Fam168b, Hs6st1, Tsga10, Gm26805, Lipt1, ENSMUSG00000103531, Map4k4, Mfsd6, Casp8, Sumo1, Arpc2, Gpbar1, Cyp27a1, Dnajb2, Sgpp2, Wdfy1, Dock10, Neu2, Gm5259,
Ift54, Ing5, Panct2, ENSMUSG00000067017, Slc35f5, Zranb3, R3hdm1, Dars1, Fcamr, Gm15849, Ppp1r15b, Gm26616, Kdm5b, Ppp1r12b, Ptpn7, Lmod1, Gpr25, Tpr, Odr4, Swt1, Trmt1l, Apobec4, Shcbp1l, Gm37648, ENSMUSG00000087632,
Sft2d2, Creg1, Aldh9a1, Nuf2, Ccdc190, Sh2d1b1, Usp21, F11r, Fh1, Desi2, Cnih3, ENSMUSG00000102234, Flvcr1, ENSMUSG00000097845, D730003I15Rik, Ppp1r14c, Ginm1, B430219N15Rik, Heca, Gm48483, Rps12, Gm23130, Gm17917, Dse, Hdac2,
Traf3ip2, Amd1, Ddo, Mettl24, Sesn1, Serinc1, LOC100504180, Septin10, Sowahc, Hk1, Hk1os, Mypn, Herc4, ENSMUSG00000045391, Ccdc6, Ddt, Slx9, Cfap410, ENSMUSG00000112433, Gpx4, Ap3d1, Tmprss9, Eef2, ENSMUSG00000085779, Cactin,
Tbxa2r, Nopchap1, Washc4, Rfx4, Fhl4, Tmem263, Fbxo7, ENSMUSG00000097692, Syn3, Atp2b1, Ccdc59, Mettl25, Tmem19, Ptprr, Frs2, Gm33677, Grip1os3, Llph, Msrb3, ENSMUSG00000086522, Slc16a7, Gm45604, Marchf9, Dtx3, F420014N23Rik,
Lrp1, Spryd4, Cnpy2, Cs, Rnf41, Myl6b, Morc2a, Tug1, Sf3a1, Ccdc157, Gm25142, Ogdh, Ppia, Tbrg4, ENSMUSG00000073145, Cep68, Usp34, Sptbn1, Bod1, ENSMUSG00000069913, Pwwp2a, Trim7, Nhp2, Sowaha, ENSMUSG00000054450,
Slc22a21, Acsl6, Hint1, Ccdc69, Gm12249, Nlrp3, Cops3, Med9, Med9os, ENSMUSG00000098502, Trpv2, Ccdc42, Kdm6b, Senp3, Tnfsf13os, Zbtb4, Tmem102, Slc2a4, Phf23, Alox15, Zmynd15, Pld2, ENSMUSG00000072768, 9230020A06Rik, Aipl1,
Abr, Trarg1, Aldoc, Wsb1, Nf1, ENSMUSG00000070354, Evi2a, Rab11fip4os2, Dusp14, Ppm1d, Akap1, Utp18, Mbtd1, Rsad1, Samd14, ENSMUSG00000085578, Ttll6, Snx11, Cbx1, ENSMUSG00000087117, Mrpl45, Srcin1, Cisd3, Rara, Coa3,
Brca1, ENSMUSG00000065820, ENSMUSG00000064702, Mpp2, Atxn7l3, Ftsj3, Psmc5, Cacng4, ENSMUSG00000087184, Grb2, Galk1, Prcd, Jmjd6, Mettl23, Sec14l1, Usp36, ENSMUSG00000085548, Zfp750, Dnmt3a, Gm31938, Pfn4, Fam228b, ENSMUSG00000111889, Kcns3, Lpin1,
Gm48291, Cimip5, ENSMUSG00000092931, Dnajb9, Mir5627, ENSMUSG00000113392, Fkbp3, ENSMUSG00000095382, Snapc1, Zfp36l1, Susd6, Gm47941, Ttc9, Rbm25, Acyp1, Zc2hc1c, Batf, Gpatch2l, Lrrc74a, Ism2, Sptlc2, Tshr, Cep128, Sel1l, Zc3h14,
Gm47196, Gm19951, Gm10433, Gm48296, Gm40557, Slc24a4, Gm16339, Lgmn, Gm28373, Gm21971, Otub2, Bdkrb1, Gm19554, Cyp46a1, Tecpr2, Cinp, Ckb, Inf2, Crip1, Ighv12-2, ENSMUSG00000094561, ENSMUSG00000102656, Gm5441, Sp4, Idi1,
Gm48574, Ryr2, ENSMUSG00000104750, Hfe, Gm48629, Cdyl, Gcnt2, Gm48188, Cd83, Stmnd1, 4930471G24Rik, 4931429P17Rik, A330033J07Rik, Wnk2, Bicd2, Gadd45g, Nfil3, Cdhr2, Sncb, Grk6, B230219D22Rik, Zfp1008, ENSMUSG00000095020, Gm5141, Gm47469,
Arrdc3, Wdr41, Iqgap2, Tnpo1, Nln, Sgtb, Plpp1, Arl15, Paip1, Nr1d2, Anxa7, Pofut4, Chchd1, ENSMUSG00000097577, Zcchc24, 4933413J09Rik, Tasor, 4930538L07Rik, Rnase1, Cebpe, Amer2, Spryd7, Kctd9, Cdca2, Sorbs3,
Gm49417, Gm49288, Slc39a14, Rcbtb2, Siah3, Tsc22d1, Akap11, Vwa8, Wbp4, Elf1, Cnmd, Pcdh9, Mir6239, Gpr180, Abcc4, Gm10250, Cplane1, Mtmr12, ENSMUSG00000115543, Cct5, Atpsckmt, Gm49285, Sdc2, Myc, Ndrg1,
Khdrbs3, Ly6e, Sack1h, Myh9, Mir6955, Maff, Kdelr3, Enthd1, Gm17597, Gm49476, Mir3080, Arfgap3, Sult4a1, ENSMUSG00000116072, ENSMUSG00000116041, Gm49513, Shisal1, Ribc2, Smc1b, Lncppara, Cdpf1, Pus7l, Irak4, Twf1, Gm29331,
Cacnb3, Faim2, Tmt1a, Tfcp2, Pou6f1, Gm49492, 1110013H19Rik, Smagp, Nr4a1, Sp1, Prr13, Npff, ENSMUSG00000052414, Atf7, Zfp263, Naa60, Gm20695, Anks3, Dnaaf8, Ntan1, ENSMUSG00000099314, Vpreb1a, ENSMUSG00000116777, Fam246a, Prodh,
Eif4g1, Rtp1, Rtp2, Rnf168, Tfrc, Muc4, ENSMUSG00000052192, Slc49a4, Parp9, Dtx3l, Eaf2, Golgb1, Gm49599, Gsk3b, Drd3, Abhd10, Arl6, 4930547E14Rik, Gm10791, Tiam1, Smim11, Gm49722, Gm49619, Scaf8, Dynlt1b,
4933401D09Rik, Rnps1, D330041H03Rik, Hagh, Fahd1, Gng13, Mslnl, Nme4, Mrpl28, Mir6968, Syngap1, Gm50295, Mir7214, Anks1, Tcp11, Gm50238, Stk38, Srsf3, Gm16196, Tbc1d22b, Tmem217, Tmem217b, Gm28052, Gm50019, Umodl1,
ENSMUSG00000117786, Gm50249, Pknox1, Pfdn6, Wdr46, Col11a2, Psmb8, Atf6b, Zbtb12, Slc44a4, Ddah2, Abhd16a, D17H6S53E, Gm20522, Prrc2a, Atp6v1g2, Nfkbil1, Gtf2h4, Or1o3, Or1o4, Supt3, Slc29a1, Abcc10, Tbcc, Gm25201,
Gm45330, Sh3gl1, Plin4, Epb41l3, Gm49923, Prkd3, Cyp1b1, Atl2, Pkdcc, Prkce, Gm54542, Gm28676, Gm7400, Abhd3, 4930563E18Rik, Mib1, Npc1, Nrep, Gm10549, Gm41693, ENSMUSG00000118358, C330008A17Rik, ENSMUSG00000065145, Stk32a, Dpysl3,
Ccdc112, Gm50366, Gramd2b, Ndst1, Rps14, ENSMUSG00000093026, Mir378a, Gm46637, Lncbate10, Nedd4l, ENSMUSG00000114210, ENSMUSG00000095972, Tubb6, Poli, Socs6, Cabp4, Gpr152, Ptprcap, Carns1, Rad9a, Gm30082, Clcf1, Rce1, Sptbn2, Slc29a2,
LOC132660285, Cfl1, Ap5b1, Arl2, Ppp2r5b, Otub1, Spindoc, Lgals12, Chrm1, Zbtb3, Fen1, Tmem258, Gm50268, Saxo4, Gm8369, Cep78, C130060C02Rik, Rfk, Pip5k1b, ENSMUSG00000117979, Slc1a1, Prkg1, Gm8980, Pdlim1, Lcor,
Nfkb2, 4833438C02Rik, Cnnm2, Cfap58, Xpnpep1, Gm36339, Atrnl1, Cdnf, ENSMUSG00000086340, Etl4, Acbd5, Gpsm1, Sec16a, 0610009E02Rik, Coq4, Trub2, ENSMUSG00000075416, Ntmt1, ENSMUSG00000050592, Dnm1, Ciz1, Ptges2, Gm13537, Traf1, Gm35202,
Cobll1, ENSMUSG00000086881, ENSMUSG00000088066, Nfe2l2, E030042O20Rik, Zfp385b, Cwc22, Dnajc10, Madd, Ddb2, Arfgap2, Alkbh3os1, Prr5l, Cat, ENSMUSG00000077236, Fmn1, Ino80, Itpka, Ltk, Spata5l1, Kcnip3, Morrbid, Ptpra, Slc4a11, Cds2,
AU019990, Jag1, Dstn, ENSMUSG00000074739, Tmem74bos, Ahcy, Dynlrb1, Ergic3, 6430550D23Rik, Epb41l1, Plcg1, Gm29229, Srsf6, Fitm2, ENSMUSG00000053353, Sys1, Slc12a5, Arfgef2, Pard6b, Kcng1, Ankrd60, Uckl1os, Pkia, Mrps28, Mir7007,
Fndc3b, Gpr160, Cetn4, Bbs12, Gm43439, Intu, Noct, ENSMUSG00000105481, Gm42608, Erich6, ENSMUSG00000105226, Med12l, Gm43570, Rapgef2, Mnd1, Rps3a1, Gm37933, Mettl25b, Isg20l2, Ash1l, Dap3, ENSMUSG00000097004, Gm15417, Gm42674, S100a5,
Tdrkh, ENSMUSG00000097515, Gm42463, Cgn, Cdc42se1, Mllt11, Txnip, Igsf3, Mab21l3, Hipk1, Alx3, ENSMUSG00000105371, Gm42926, ENSMUSG00000057359, Mir760, ENSMUSG00000105057, Tram1l1, Gm16958, Gm42629, Rrh, Pla2g12a, Gm19708, Gm43445, Bcl10, Dnai3,
Lpar3, Prkacb, Zzz3, Srsf11, Lrrc40, Gm43362, Sdcbp, Plekhf2, Klhl32, Casp8ap2, Aco1, B4galt1, Vcp, Clta, Gm12493, Gm12425, Tgfbr1, Rnf20, Svep1, Ptbp3, ENSMUSG00000046145, Tmem268, Tnfsf8, Gm11266, Pgm1,
Dnai4, Usp24, Nrdc, Faah, Tesk2, ENSMUSG00000088933, Zc3h12a, Ago4, Fndc5, Hdac1, Ccdc28b, ENSMUSG00000073753, Trnau1ap, Ptafr, Wasf2, Sytl1, Hmgn2, Pdik1l, Ldlrap1, Srrm1, Eloa, Ece1, Eif4g3, ENSMUSG00000078519, Pla2g2d,
Gm13021, Clcnkb, Efhd2, Gm29367, Fhad1os1, Mad2l2, Mir7022, Kif1b, Icmt, Mir200a, Mir200b, Gm13648, Krit1, Ankib1, Dmtf1, Cd36, Phtf2, Tmem60, Cdk5, Galnt11, ENSMUSG00000054116, Gm26608, Insig1, Slc35f6, Mir5625,
Zfp512, Gm43659, ENSMUSG00000106950, Gm43809, Yes1, ENSMUSG00000107277, Spon2, Poln, Haus3, Tada2b, Cfap184, Ppp2r2c, Jakmip1, LOC139432821, Rab28, Gm42555, 8030423F21Rik, Arap2, Wdr19, ENSMUSG00000089337, ENSMUSG00000106768, Gm43323, Tmem33, Gm40314, Snora26,
Dancr, Gm43416, Lnx1, ENSMUSG00000085657, Adgrl3, Gm16579, Gm43055, Sult1d1, Cnot6l, Antxr2, Gm42759, ENSMUSG00000045238, ENSMUSG00000098355, Slc10a6, Gfi1, ENSMUSG00000090030, A630023P12Rik, Chek2, Hscb, Gm42489, Cryba4, Myo18b, ENSMUSG00000105031, Tmem119, 2210016L21Rik
